# ABalppppapp

Organism: Caenorhabditis elegans
Source: WormBase anatomy annotations

embryonic cell

Genes expressed here (3):
- egl-18 (Putative transcription factor egl-18): WBPaper00004833
- elt-6 (Transcription factor elt-6): WBPaper00004833
- hcp-3 (Histone H3-like centromeric protein hcp-3): uncertain, WBPaper00005281

Identifier: WBbt:0006275
Parent terms: is a apoptotic cell; is a embryonic cell
